Serine/threonine-protein kinase ATR (FRP1)
Therapeutic Target Database, clinical trial target

Gene: ATR
Synonyms: FRAP-related protein 1; Ataxia telangiectasia and Rad3-related protein
Class: Kinase
EC number: EC 2.7.11.1
Function: Recognizes the substrate consensus sequence [ST]-Q. Phosphorylates BRCA1, CHEK1, MCM2, RAD17, RPA2, SMC1 and p53/TP53, which collectively inhibit DNA replication and mitosis and promote DNA repair, recombination and apoptosis. Phosphorylates 'Ser-139' of histone variant H2AX/H2AFX at sites of DNA damage, thereby regulating DNA damage response mechanism. Required for FANCD2 ubiquitination. Critical for maintenance of fragile site stability and efficient regulation of centrosome duplication. Serine/threonine protein kinase which activates checkpoint signaling upon genotoxic stresses such as ionizing radiation (IR), ultraviolet light (UV), or DNA replication stalling, thereby acting as a DNA damage sensor.

Drugs by highest clinical status
Phase 2: AZD6738 (inhibitor)
Phase 1/2: RP-3500; Camonsertib
Phase 1: BAY1895344 (inhibitor); VX-970 (inhibitor); M4344 (inhibitor); M1774
Investigative: AZ20 (inhibitor); VE-821 (inhibitor); CGK733 (inhibitor)
